# NONMMUG007258

Organism: Mus musculus
Source: miEAA, NPInter mature

microRNAs (19):
- mmu-miR-503-5p
- mmu-miR-1962
- mmu-miR-15a-5p
- mmu-miR-217-5p
- mmu-miR-6353
- mmu-miR-107-3p
- mmu-miR-6419
- mmu-miR-195a-5p
- mmu-miR-1907
- mmu-miR-497a-5p
- mmu-miR-493-3p
- mmu-miR-16-5p
- mmu-miR-134-5p
- mmu-miR-299a-5p
- mmu-miR-489-3p
- mmu-miR-322-5p
- mmu-miR-6342
- mmu-miR-15b-5p
- mmu-miR-103-3p
